Organism: Mus musculus
Source: miEAA, miRPathDB GO Biological process mature

microRNAs (3):
mmu-miR-3074-1-3p, mmu-miR-875-5p, mmu-miR-133b-3p

microRNA set: ovulation cycle
